# bone disease

Organism: Homo sapiens
Source: Harmonizome dataset DISEASES Curated Gene-Disease Association Evidence Scores
Set type: disease
Association: gene-disease associations by integrating evidence from manual literature curation
Measurement: association by literature curation

A connective tissue disease that affects the structure or development of bone or causes an impairment of normal bone function. (Human Disease Ontology, DOID_0080001)

Genes (137):
- ACAN (aggrecan)
- AFF3 (ALF transcription elongation factor 3)
- ALX4 (ALX homeobox 4)
- ANKH (ANKH inorganic pyrophosphate transport regulator)
- ANO5 (anoctamin 5)
- ARID5B (AT-rich interaction domain 5B)
- ASXL1 (ASXL transcriptional regulator 1)
- BLK (BLK proto-oncogene, Src family tyrosine kinase)
- BMP1 (bone morphogenetic protein 1)
- C5 (complement C5)
- CA2 (carbonic anhydrase 2)
- CCL21 (C-C motif chemokine ligand 21)
- CCN6 (cellular communication network factor 6)
- CCR6 (C-C motif chemokine receptor 6)
- CD2 (CD2 molecule)
- CD28 (CD28 molecule)
- CD40 (CD40 molecule)
- CD5 (CD5 molecule)
- CD58 (CD58 molecule)
- CD96 (CD96 molecule)
- CLCN7 (Cl-/H+ antiporter 7)
- COL11A2 (collagen type XI alpha 2 chain)
- COL1A1 (collagen type I alpha 1 chain)
- COL1A2 (collagen type I alpha 2 chain)
- COL2A1 (collagen type II alpha 1 chain)
- COL9A1 (collagen type IX alpha 1 chain)
- COL9A2 (collagen type IX alpha 2 chain)
- COL9A3 (collagen type IX alpha 3 chain)
- COMP (cartilage oligomeric matrix protein)
- CRTAP (cartilage associated protein)
- CTLA4 (cytotoxic T-lymphocyte associated protein 4)
- CYP26B1 (cytochrome P450 family 26 subfamily B member 1)
- CYP27B1 (cytochrome P450 family 27 subfamily B member 1)
- DLL3 (delta like canonical Notch ligand 3)
- ERAP1 (endoplasmic reticulum aminopeptidase 1)
- ERF (ETS2 repressor factor)
- EXT1 (exostosin glycosyltransferase 1)
- EXT2 (exostosin glycosyltransferase 2)
- FCGR2A (Fc gamma receptor IIa)
- FCGR2B (Fc gamma receptor IIb)
- FGFR1 (fibroblast growth factor receptor 1)
- FGFR2 (fibroblast growth factor receptor 2)
- FGFR3 (fibroblast growth factor receptor 3)
- FKBP10 (FKBP prolyl isomerase 10)
- FLNB (filamin B)
- FREM1 (FRAS1 related extracellular matrix 1)
- GATA3 (GATA binding protein 3)
- GLI3 (GLI family zinc finger 3)
- HES7 (hes family bHLH transcription factor 7)
- HLA-A (major histocompatibility complex, class I, A)
- HLA-B (major histocompatibility complex, class I, B)
- HLA-DPB1 (major histocompatibility complex, class II, DP beta 1)
- HLA-DQA1 (major histocompatibility complex, class II, DQ alpha 1)
- HLA-DQB1 (major histocompatibility complex, class II, DQ beta 1)
- HLA-DRB1 (major histocompatibility complex, class II, DR beta 1)
- HPRT1 (hypoxanthine phosphoribosyltransferase 1)
- IFITM5 (interferon induced transmembrane protein 5)
- IKBKG (inhibitor of nuclear factor kappa B kinase regulatory subunit gamma)
- IKZF3 (IKAROS family zinc finger 3)
- IL11RA (interleukin 11 receptor subunit alpha)
- IL1A (interleukin 1 alpha)
- IL2 (interleukin 2)
- IL21 (interleukin 21)
- IL23R (interleukin 23 receptor)
- IL2RA (interleukin 2 receptor subunit alpha)
- IL2RB (interleukin 2 receptor subunit beta)
- IL6R (interleukin 6 receptor)
- IL6ST (interleukin 6 cytokine family signal transducer)
- IRAK1 (interleukin 1 receptor associated kinase 1)
- IRF5 (interferon regulatory factor 5)
- IRF8 (interferon regulatory factor 8)
- ITGB3 (integrin subunit beta 3)
- KIF5A (kinesin family member 5A)
- LFNG (LFNG O-fucosylpeptide 3-beta-N-acetylglucosaminyltransferase)
- LRP5 (LDL receptor related protein 5)
- MATN3 (matrilin 3)
- MEGF8 (multiple EGF like domains 8)
- MESP2 (mesoderm posterior bHLH transcription factor 2)
- MIF (macrophage migration inhibitory factor)
- MIR4315-1 (microRNA 4315-1)
- MIR4315-2 (microRNA 4315-2)
- MSX2 (msh homeobox 2)
- OSTM1 (osteoclastogenesis associated transmembrane protein 1)
- P3H1 (prolyl 3-hydroxylase 1)
- PADI4 (peptidyl arginine deiminase 4)
- PIP4K2C (phosphatidylinositol-5-phosphate 4-kinase type 2 gamma)
- PLOD2 (procollagen-lysine,2-oxoglutarate 5-dioxygenase 2)
- POR (cytochrome p450 oxidoreductase)
- POU3F1 (POU class 3 homeobox 1)
- PPIB (peptidylprolyl isomerase B)
- PRDM1 (PR/SET domain 1)
- PRKCQ (protein kinase C theta)
- PRPS1 (phosphoribosyl pyrophosphate synthetase 1)
- PTPN22 (protein tyrosine phosphatase non-receptor type 22)
- PTPRC (protein tyrosine phosphatase receptor type C)
- PXK (PX domain containing serine/threonine kinase like)
- RAB23 (RAB23, member RAS oncogene family)
- RASGRP1 (RAS guanyl releasing protein 1)
- RBPJ (recombination signal binding protein for immunoglobulin kappa J region)
- RCAN1 (regulator of calcineurin 1)
- RECQL4 (RecQ like helicase 4)
- REL (REL proto-oncogene, NF-kB subunit)
- RUNX1 (RUNX family transcription factor 1)
- RUNX2 (RUNX family transcription factor 2)
- SERPINF1 (serpin family F member 1)
- SERPINH1 (serpin family H member 1)
- SKI (SKI proto-oncogene)
- SLC11A1 (solute carrier family 11 member 1)
- SLC26A2 (solute carrier family 26 member 2)
- SNX10 (sorting nexin 10)
- SOST (sclerostin)
- SOX9 (SRY-box transcription factor 9)
- SP7 (Sp7 transcription factor)
- SPG7 (SPG7 matrix AAA peptidase subunit, paraplegin)
- SPRED2 (sprouty related EVH1 domain containing 2)
- SQSTM1 (sequestosome 1)
- STAT4 (signal transducer and activator of transcription 4)
- TAGAP (T cell activation RhoGTPase activating protein)
- TCF12 (transcription factor 12)
- TCIRG1 (T cell immune regulator 1, ATPase H+ transporting V0 subunit a3)
- TGFB1 (transforming growth factor beta 1)
- TGFBR1 (transforming growth factor beta receptor 1)
- TLE3 (TLE family member 3, transcriptional corepressor)
- TMEM38B (transmembrane protein 38B)
- TNF (tumor necrosis factor)
- TNFAIP3 (TNF alpha induced protein 3)
- TNFRSF11A (TNF receptor superfamily member 11a)
- TNFRSF11B (TNF receptor superfamily member 11b)
- TNFRSF14 (TNF receptor superfamily member 14)
- TNFSF11 (TNF superfamily member 11)
- TRAF1 (TNF receptor associated factor 1)
- TRAF6 (TNF receptor associated factor 6)
- TRPS1 (transcriptional repressor GATA binding 1)
- TWIST1 (twist family bHLH transcription factor 1)
- TYK2 (tyrosine kinase 2)
- VDR (vitamin D receptor)
- WNT1 (Wnt family member 1)
